Myopathy
Homo sapiens, Harmonizome dataset DISEASES Experimental Gene-Disease Association Evidence Scores 2025

A muscular disease in which the muscle fibers do not function resulting in muscular weakness. (Experimental Factor Ontology, EFO_0004145)

Set type: disease
Association: gene-disease associations by integrating evidence from experimental studies
Measurement: genetic association by data aggregation from genome-wide association and other genetic association studies

Genes (139):
- LTB (lymphotoxin beta)
- NFKBIL1 (NFKB inhibitor like 1)
- NCR3 (natural cytotoxicity triggering receptor 3)
- LST1 (leukocyte specific transcript 1)
- MICB (MHC class I polypeptide-related sequence B)
- DDX39B (DExD-box helicase 39B)
- LTA (lymphotoxin alpha)
- TNF (tumor necrosis factor)
- ATP6V1G2 (ATPase H+ transporting V1 subunit G2)
- MCCD1 (mitochondrial coiled-coil domain 1)
- STAT4 (signal transducer and activator of transcription 4)
- STAT1 (signal transducer and activator of transcription 1)
- PTPN22 (protein tyrosine phosphatase non-receptor type 22)
- RSBN1 (round spermatid basic protein 1)
- KCP (kielin cysteine rich BMP regulator)
- TNPO3 (transportin 3)
- IRF5 (interferon regulatory factor 5)
- AP4B1 (adaptor related protein complex 4 subunit beta 1)
- HIPK1 (homeodomain interacting protein kinase 1)
- DCLRE1B (DNA cross-link repair 1B)
- BCL2L15 (BCL2 like 15)
- HLA-DRA (major histocompatibility complex, class II, DR alpha)
- TSBP1 (testis expressed basic protein 1)
- BTNL2 (butyrophilin like 2)
- CDK6 (cyclin dependent kinase 6)
- BAG6 (BAG cochaperone 6)
- PRRC2A (proline rich coiled-coil 2A)
- AIF1 (allograft inflammatory factor 1)
- HLA-B (major histocompatibility complex, class I, B)
- PHTF1 (putative homeodomain transcription factor 1)
- FLNC (filamin C)
- ATP6V1F (ATPase H+ transporting V1 subunit F)
- SMG7 (SMG7 nonsense mediated mRNA decay factor)
- APOBEC4 (apolipoprotein B mRNA editing enzyme catalytic polypeptide like 4)
- NCF2 (neutrophil cytosolic factor 2)
- RGL1 (ral guanine nucleotide dissociation stimulator like 1)
- ARPC5 (actin related protein 2/3 complex subunit 5)
- ATG5 (autophagy related 5)
- PRDM1 (PR/SET domain 1)
- PTTG1 (PTTG1 regulator of sister chromatid separation, securin)
- SLU7 (spliceosome associated SLU7)
- C1QTNF2 (C1q and TNF related 2)
- TNIP1 (TNFAIP3 interacting protein 1)
- ANXA6 (annexin A6)
- GPX3 (glutathione peroxidase 3)
- SDK1 (sidekick cell adhesion molecule 1)
- SSMEM1 (serine rich single-pass membrane protein 1)
- KLHDC10 (kelch domain containing 10)
- TMEM209 (transmembrane protein 209)
- SLC25A13 (solute carrier family 25 member 13)
- IL12RB2 (interleukin 12 receptor subunit beta 2)
- IL23R (interleukin 23 receptor)
- SERBP1 (SERPINE1 mRNA binding protein 1)
- HLA-DRB5 (major histocompatibility complex, class II, DR beta 5)
- MRPL4 (mitochondrial ribosomal protein L4)
- ICAM1 (intercellular adhesion molecule 1)
- PDE4A (phosphodiesterase 4A)
- ZGLP1 (zinc finger GATA like protein 1)
- FDX2 (ferredoxin 2)
- CDC37 (cell division cycle 37, HSP90 cochaperone)
- RAVER1 (ribonucleoprotein, PTB binding 1)
- ICAM3 (intercellular adhesion molecule 3)
- TYK2 (tyrosine kinase 2)
- ICAM5 (intercellular adhesion molecule 5)
- ICAM4 (intercellular adhesion molecule 4 (Landsteiner-Wiener blood group))
- MAGI3 (membrane associated guanylate kinase, WW and PDZ domain containing 3)
- HLA-DOA (major histocompatibility complex, class II, DO alpha)
- HLA-DPB1 (major histocompatibility complex, class II, DP beta 1)
- HLA-DPA1 (major histocompatibility complex, class II, DP alpha 1)
- COL11A2 (collagen type XI alpha 2 chain)
- BRD2 (bromodomain containing 2)
- SLCO1A2 (solute carrier organic anion transporter family member 1A2)
- SLCO1B1 (solute carrier organic anion transporter family member 1B1)
- FAM167A (family with sequence similarity 167 member A)
- BLK (BLK proto-oncogene, Src family tyrosine kinase)
- WDFY4 (WDFY family member 4)
- LRRC18 (leucine rich repeat containing 18)
- FLNB (filamin B)
- DNASE1L3 (deoxyribonuclease 1L3)
- ABHD6 (abhydrolase domain containing 6, acylglycerol lipase)
- OLFML3 (olfactomedin like 3)
- GAK (cyclin G associated kinase)
- IDUA (alpha-L-iduronidase)
- SLC26A1 (solute carrier family 26 member 1)
- DGKQ (diacylglycerol kinase theta)
- FGFRL1 (fibroblast growth factor receptor like 1)
- TMEM175 (transmembrane protein 175)
- RNF212 (ring finger protein 212)
- C11orf24 (chromosome 11 open reading frame 24)
- LRP5 (LDL receptor related protein 5)
- PPP6R3 (protein phosphatase 6 regulatory subunit 3)
- TNFAIP3 (TNF alpha induced protein 3)
- BCL2L12 (BCL2 like 12)
- RCN3 (reticulocalbin 3)
- PRRG2 (proline rich and Gla domain 2)
- ADM5 (adrenomedullin 5 (putative))
- PRR12 (proline rich 12)
- IRF3 (interferon regulatory factor 3)
- NOSIP (nitric oxide synthase interacting protein)
- FCGRT (Fc gamma receptor and transporter)
- PRMT1 (protein arginine methyltransferase 1)
- RRAS (RAS related)
- SCAF1 (SR-related CTD associated factor 1)
- CPT1C (carnitine palmitoyltransferase 1C)
- HECTD4 (HECT domain E3 ubiquitin protein ligase 4)
- RPL6 (ribosomal protein L6)
- RPH3A (rabphilin 3A)
- PTPN11 (protein tyrosine phosphatase non-receptor type 11)
- UBE2L3 (ubiquitin conjugating enzyme E2 L3)
- YDJC (YdjC chitooligosaccharide deacetylase homolog)
- CCDC116 (coiled-coil domain containing 116)
- SDF2L1 (stromal cell derived factor 2 like 1)
- YPEL1 (yippee like 1)
- RIMBP3C (RIMS binding protein 3C)
- PPIL2 (peptidylprolyl isomerase like 2)
- HRAS (HRas proto-oncogene, GTPase)
- RASSF7 (Ras association domain family member 7)
- LMNTD2 (lamin tail domain containing 2)
- DRD4 (dopamine receptor D4)
- IRF7 (interferon regulatory factor 7)
- SCT (secretin)
- NAB1 (NGFI-A binding protein 1)
- CDHR5 (cadherin related family member 5)
- LRRC56 (leucine rich repeat containing 56)
- EPS8L2 (EPS8 signaling adaptor L2)
- DEAF1 (DEAF1 transcription factor)
- GLS (glutaminase)
- TMEM80 (transmembrane protein 80)
- PHRF1 (PHD and ring finger domains 1)
- NEMP2 (nuclear envelope integral membrane protein 2)
- EIF4H (eukaryotic translation initiation factor 4H)
- LIMK1 (LIM domain kinase 1)
- LAT2 (linker for activation of T cells family member 2)
- ELN (elastin)
- IRF8 (interferon regulatory factor 8)
- KPNA4 (karyopherin subunit alpha 4)
- ARL14 (ARF like GTPase 14)
- TNFSF4 (TNF superfamily member 4)
- SLC6A15 (solute carrier family 6 member 15)
